NCI-H747
Homo sapiens, Harmonizome dataset GDSC Cell Line Gene Expression Profiles

disease: colorectal adenocarcinoma (Cell Line Ontology, CLO_0008114)

Set type: cell line
Association: gene-cell line associations by differential expression of gene across cell lines
Measurement: gene expression by microarray

High expression (134):
- RPA3 (replication protein A3)
- FOXJ2 (forkhead box J2)
- PPARD (peroxisome proliferator activated receptor delta)
- SPTAN1 (spectrin alpha, non-erythrocytic 1)
- KLK7 (kallikrein related peptidase 7)
- RGS7 (regulator of G protein signaling 7)
- KRT34 (keratin 34)
- MELK (maternal embryonic leucine zipper kinase)
- ADAP1 (ArfGAP with dual PH domains 1)
- HOXA5 (homeobox A5)
- TUBB4B (tubulin beta 4B class IVb)
- BZW2 (basic leucine zipper and W2 domains 2)
- LASP1 (LIM and SH3 protein 1)
- CST6 (cystatin E/M)
- LMNB2 (lamin B2)
- AGFG2 (ArfGAP with FG repeats 2)
- MTMR1 (myotubularin related protein 1)
- HOXA10 (homeobox A10)
- JPT1 (Jupiter microtubule associated homolog 1)
- BAIAP2 (BAR/IMD domain containing adaptor protein 2)
- GIPC1 (GIPC PDZ domain containing family member 1)
- ZNF185 (zinc finger protein 185 with LIM domain)
- ZBED2 (zinc finger BED-type containing 2)
- DLG1 (discs large MAGUK scaffold protein 1)
- PTGES2 (prostaglandin E synthase 2)
- BCL2L1 (BCL2 like 1)
- C1GALT1 (core 1 synthase, glycoprotein-N-acetylgalactosamine 3-beta-galactosyltransferase 1)
- AP3S1 (adaptor related protein complex 3 subunit sigma 1)
- HOXA6 (homeobox A6)
- LMNA (lamin A/C)
- FAM120A (family with sequence similarity 120 member A)
- MRPL23 (mitochondrial ribosomal protein L23)
- EIF3B (eukaryotic translation initiation factor 3 subunit B)
- SCRN1 (secernin 1)
- KRT33A (keratin 33A)
- DTX2 (deltex E3 ubiquitin ligase 2)
- SFT2D2 (SFT2 domain containing 2)
- BTG4 (BTG anti-proliferation factor 4)
- LSM5 (LSM5 homolog, U6 small nuclear RNA and mRNA degradation associated)
- NRG1 (neuregulin 1)
- CAPN6 (calpain 6)
- CAPN1 (calpain 1)
- PSMB3 (proteasome 20S subunit beta 3)
- DDX27 (DEAD-box helicase 27)
- NSDHL (NAD(P) dependent 3-beta-hydroxysteroid dehydrogenase NSDHL)
- DIAPH1 (diaphanous related formin 1)
- KRT20 (keratin 20)
- PSMD13 (proteasome 26S subunit, non-ATPase 13)
- CHRNA10 (cholinergic receptor nicotinic alpha 10 subunit)
- SLC25A22 (solute carrier family 25 member 22)
- HOXA9 (homeobox A9)
- CDC14B (cell division cycle 14B)
- ZNF551 (zinc finger protein 551)
- UMPS (uridine monophosphate synthetase)
- TK1 (thymidine kinase 1)
- CUEDC1 (CUE domain containing 1)
- CACNG4 (calcium voltage-gated channel auxiliary subunit gamma 4)
- CHMP1A (charged multivesicular body protein 1A)
- PTPN1 (protein tyrosine phosphatase non-receptor type 1)
- HMMR (hyaluronan mediated motility receptor)
- ITGBL1 (integrin subunit beta like 1)
- ERBIN (erbb2 interacting protein)
- SIRT7 (sirtuin 7)
- NEDD9 (neural precursor cell expressed, developmentally down-regulated 9)
- CLDN9 (claudin 9)
- B3GNT3 (UDP-GlcNAc:betaGal beta-1,3-N-acetylglucosaminyltransferase 3)
- PRG4 (proteoglycan 4)
- HDGF (heparin binding growth factor)
- MAP6D1 (MAP6 domain containing 1)
- RAB5C (RAB5C, member RAS oncogene family)
- DIAPH2-AS1 (DIAPH2 antisense RNA 1)
- KCNK13 (potassium two pore domain channel subfamily K member 13)
- POLA2 (DNA polymerase alpha 2, accessory subunit)
- PDE11A (phosphodiesterase 11A)
- PCDH1 (protocadherin 1)
- PPBP (pro-platelet basic protein)
- WWC1 (WW and C2 domain containing 1)
- HOXB8 (homeobox B8)
- CLTA (clathrin light chain A)
- CCNB1 (cyclin B1)
- TMEM106B (transmembrane protein 106B)
- ADRM1 (ADRM1 26S proteasome ubiquitin receptor)
- CLTB (clathrin light chain B)
- KIAA1654
- NDUFB6 (NADH:ubiquinone oxidoreductase subunit B6)
- TAF10 (TATA-box binding protein associated factor 10)
- OGDH (oxoglutarate dehydrogenase)
- CAST (calpastatin)
- EPS15P1 (epidermal growth factor receptor pathway substrate 15 pseudogene 1)
- TAF4 (TATA-box binding protein associated factor 4)
- VGLL1 (vestigial like family member 1)
- HOXA2 (homeobox A2)
- TCHH (trichohyalin)
- NAP1L4 (nucleosome assembly protein 1 like 4)
- STIP1 (stress induced phosphoprotein 1)
- DUSP14 (dual specificity phosphatase 14)
- PPP6C (protein phosphatase 6 catalytic subunit)
- RNF141 (ring finger protein 141)
- DIDO1 (death inducer-obliterator 1)
- SLC28A1 (solute carrier family 28 member 1)
- S100A11 (S100 calcium binding protein A11)
- PTTG3P (pituitary tumor-transforming 3, pseudogene)
- GPR32 (G protein-coupled receptor 32)
- DIRAS3 (DIRAS family GTPase 3)
- SOSTDC1 (sclerostin domain containing 1)
- ATG12 (autophagy related 12)
- HOXA7 (homeobox A7)
- TCOF1 (treacle ribosome biogenesis factor 1)
- UBE2A (ubiquitin conjugating enzyme E2 A)
- CSTF2 (cleavage stimulation factor subunit 2)
- TPRA1 (transmembrane protein adipocyte associated 1)
- HSPG2 (heparan sulfate proteoglycan 2)
- EPB41L1 (erythrocyte membrane protein band 4.1 like 1)
- HOXB3 (homeobox B3)
- MUC4 (mucin 4, cell surface associated)
- ZNF207 (zinc finger protein 207)
- STYK1 (STY kinase 1)
- COL13A1 (collagen type XIII alpha 1 chain)
- KRT23 (keratin 23)
- SHCBP1 (SHC binding and spindle associated 1)
- SLC2A3 (solute carrier family 2 member 3)
- LMX1B (LIM homeobox transcription factor 1 beta)
- KIF25 (kinesin family member 25)
- OSR2 (odd-skipped related transciption factor 2)
- PRR13 (proline rich 13)
- PSME3 (proteasome activator subunit 3)
- PRRG4 (proline rich and Gla domain 4)
- HOXB6 (homeobox B6)
- EIF2AK1 (eukaryotic translation initiation factor 2 alpha kinase 1)
- KIF4A (kinesin family member 4A)
- SSNA1 (SS nuclear autoantigen 1)
- AMMECR1 (AMMECR nuclear protein 1)
- ITPRID2 (ITPR interacting domain containing 2)
- COTL1 (coactosin like F-actin binding protein 1)

Low expression (161):
FECH, UST, COPS2, DNAJC4, OXA1L, RDH11, EFEMP2, QTMAN, SMAD2, MOAP1, MAN2A2, CRBN, AFG3L2, ADORA2A, TEX15, ACADS, CIDEC, SAP18, PRMT2, RNF41, CHMP1B, HNF1A, MAPK11, MEF2A, MBIP,
GOLGA8B, ITIH2, SCGN, WDR7, KLHDC2, TSPAN9, ABCD3, RPF1, ERG, TM2D3, MYL6B, ALKBH1, ANKRD46, PIK3R5, RNMT, ZNF24, DPP8, FOXN3, ATP5F1A, PMCHL1, BTBD1, CMPK1, THOC1, IKZF2, GLT8D1,
USP14, FERMT2, TCEA2, CECR7, NPPA, GOLGA8A, TRAPPC8, WASF3, ZFP37, PTPRG, SIRT4, TMED5, ACF, KIF5A, SYNC, SLC26A2, HPCAL4, NEFL, SLC39A6, MMP14, OAZ2, CNIH3, TRIT1, ZNF516, NIPSNAP3B,
SLC39A9, SLC25A30, CUL7, PGAP1, ZNF225, PSMG2, ETFDH, SRR, RGN, IFNW1, RSPH14, COL1A1, PTGS1, CARTPT, AKR1A1, SHPRH, PTPRO, FBN1, TUT4, NDUFV2, ZNF512B, EIF1B, KIAA0513, KDM4A, ACTR10,
CARD8, DCAF13, SNX16, CBS, MAGEH1, CHRNB3, MYL3, SNAPC2, DLX2, SULT1E1, KCNB1, TMEM168, BICC1, PRG2, MRPL57, LRRN3, UBL3, CCDC28B, HLTF, MC4R, ARPP19, PDGFC, CHST10, GLRB, TTC3,
PCGF3, HSPA13, PRR3, TBL1XR1, BMP10, TLR1, MTX2, GNAO1, TUBGCP5, SMO, WDR47, BBS4, FEM1B, CHSY1, SPAG7, TMED10, AFG2B, EIF2B2, MAP3K12, RPL17, TMEM50A, PPP1R8, SP1, VIM, ZNF304,
GOLGA2P5, MKKS, SSPN, ASAP3, RNF138, NUDT9, KCNMB4, OCEL1, MLLT3, VN1R1, PAX1
